# complex cortical dysplasia with other brain malformations

Organism: Drosophila melanogaster
Source: Alliance of Genome Resources disease annotations
Evidence codes: IEA electronic annotation

A brain disease characterized by aberrant neuronal migration and disturbed axonal guidance resulting in variable brain malformations.

Associated genes (7):
- E5 (E5): implicated via orthology, IEA based on EMX2 (Hsa)
- Ih (I[[h]] channel): marker via orthology, IEA based on Hcn1 (Rno)
- Pten (Phosphatase and tensin homolog): implicated via orthology, IEA based on PTEN (Hsa)
- FoxP (Forkhead box P): marker via orthology, IEA based on FOXP1 (Hsa)
- dmrt99B (doublesex-Mab related 99B): implicated via orthology, IEA based on DMRTA2 (Hsa)
- ems (empty spiracles): implicated via orthology, IEA based on EMX2 (Hsa)
- Optix (optix): implicated via orthology, IEA based on SIX3 (Hsa)

Further genes annotated to more specific terms (216):
14-3-3epsilon, Act42A, Act57B, Act5C, Act79B, Act87E, Act88F, Adar, al, AlaRS, AlaRS-m, ALiX, alpha-Cat, alphaTub67C, alphaTub84B, alphaTub84D, alphaTub85E, ana3, Ankle2, Apc, Apc2, Arf1, Arp53D, asl, AsnRS,
AsnS, asp, Atpalpha, barr, bchs, beta'COP, betaCOP, betaTub56D, betaTub60D, betaTub85D, betaTub97EF, Blm, BRWD3, Bub1, BubR1, cana, Cap-D2, Cap-D3, CASK, Cdk4, Cdk5, Cdk5alpha, Cep135, cerv, CG10366,
CG11007, CG11899, CG12728, CG14535, CG14618, CG15483, CG15651, CG17528, CG17883, CG2201, CG2224, CG31145, CG32069, CG3253, CG32756, CG42299, CG42300, CG42557, CG4282, CG46491, CG4707, CG4849, CG5087, CG5757, CG6254,
CG6287, CG6962, CG8388, CG8950, CG9107, Chd3, cher, cmet, cnn, Col4a1, Csl4, Ctu2, Cypl, CysRS, dco, Dg, Dhc64C, dia, Dna2, Dph1, dpp, Dsp1, Eaat1, eco, eEF5,
eIF2γ, Eip63E, enok, Exo70, FIG4, Fmo-2, futsch, gammaTub23C, gammaTub37C, GEFmeso, gig, Glos, Gmppb, Grip163, Grip75, Grip84, hbn, hd, HisT, hth, HUWE1, kat80, Khc, Klp10A, Klp61F,
kz, l(2)05287, Lam, LamC, lgs, Lis-1, Mad1, mad2, Manf, MCPH1, MED17, mei-41, Mi-2, Mnt, mTor, mute, NANS, neb, Nedd4, nero, Nhe3, Nos, NSD, nudC, nudE,
Nup107, Nup133, Nup37, opa, p53, Patronin, pch2, ph-d, ph-p, Plap, Plp, pn, PNKP, PPP1R15, Prosbeta6, PTPMT1, Pus7, qjt, Rab18, Rab3-GAP, Rab3GAP1, rad50, rdx, Rheb, RpL10,
rt, SAK, Sas-4, Sas-6, Sdic1, Sdic2, Sdic3, Sdic4, SdicA, SdicB, SdicC, Sec71, SerRS, Sh, shot, SMC5, sti, Stlk, sw, t-Grip84, Tcs1, Tcs3, Tcs5, Tcs6, Thor,
Tmtc3, Tpc1, Tpc2, trio, TrpRS, Tsc1, Tti1, tw, Vps13, Vps13B, Wdr62, Wdr81, wls, wuho, Yip1d1, zfh1

Identifier: DOID:0090131
Synonyms: CDCBM; cerebral cortical dysplasia; cerebral cortical dysplasias; Cortical Development Malformation; Cortical Dysplasia; Cortical Dysplasias
Parent terms: is a Nervous System Malformations; is a brain disease
Child terms with annotated genes: complex cortical dysplasia with other brain malformations 9 (1); complex cortical dysplasia with other brain malformations 12 (1); complex cortical dysplasia with other brain malformations 11 (1); complex cortical dysplasia with other brain malformations 10 (2); complex cortical dysplasia with other brain malformations 13 (1); complex cortical dysplasia with other brain malformations 15 (2); complex cortical dysplasia with other brain malformations 7 (6); complex cortical dysplasia with other brain malformations 2 (1); complex cortical dysplasia with other brain malformations 3 (1); complex cortical dysplasia with other brain malformations 5 (2); complex cortical dysplasia with other brain malformations 6 (1); complex cortical dysplasia with other brain malformations 1 (4); complex cortical dysplasia with other brain malformations 4 (2); Malformations of Cortical Development, Group III (8); Malformations of Cortical Development, Group II (44); Malformations of Cortical Development, Group I (169)
